primary ovarian insufficiency 7
Xenopus tropicalis, Alliance of Genome Resources disease annotations

A primary ovarian insufficiency that has material basis in heterozygous mutation in the NR5A1 gene on chromosome 9q33.

Identifier: DOID:0080864
Synonyms: POF7; premature ovarian failure 7
Parent terms: is a autosomal dominant disease; is a primary ovarian insufficiency
Evidence codes: IEA electronic annotation

Associated genes (1):
- nr5a1 (nuclear receptor subfamily 5 group A member 1): implicated via orthology, IEA based on NR5A1 (Hsa)
